ASIC3
Homo sapiens, Harmonizome dataset Pathway Commons Protein-Protein Interactions

acid sensing (proton gated) ion channel 3. This gene encodes a member of the degenerin/epithelial sodium channel (DEG/ENaC) superfamily. The members of this family are amiloride-sensitive sodium channels that contain intracellular N and C termini, two hydrophobic transmembrane regions, and a large extracellular loop, which has many cysteine residues with conserved spacing. The member encoded by this gene is an acid sensor and may play an important role in the detection of lasting pH changes. In addition, a heteromeric association between this member and acid-sensing (proton-gated) ion channel 2 has been observed as proton-gated channels sensitive to gadolinium. Alternatively spliced transcript variants have been described. [provided by RefSeq, Feb 2012] (NCBI Entrez Gene Database, 9311)

Link: http://www.ncbi.nlm.nih.gov/gene/9311
Set type: interacting protein
Association: protein-protein associations from low-throughput or high-throughput protein-protein interaction data
Measurement: association by data aggregation

Genes (10):
ASIC2, CSNK2A1, DLG4, GOPC, LIN7B, MAGI1, PATJ, PRKACA, STOM, STOML1
